# Myasthenic syndrome congenital associated with acetylcholine receptor deficiency

Organism: Homo sapiens
Source: Enrichr library Rare Diseases AutoRIF ARCHS4 Predictions
Set type: genes associated with a disease
Resource: https://amp.pharm.mssm.edu/geneshot/

Genes (200):
ABLIM2, ABRA, ACTA1, ACTN2, ACTN3, ADSS1, AGL, AK1, AK5, ALPK3, AMPD1, ANKRD2, ANKRD23, APOBEC2, ARPP21, ART1, ASB10, ASB2, ASB5, ATP1A2, ATP2A1, ATP2A2, ATP2B2, BIN1, C10orf71,
CA3, CACNA1S, CACNB1, CACNG1, CALML6, CAMK2A, CAMTA2, CAND2, CAP2, CARNS1, CASQ1, CAV3, CAVIN4, CDH15, CFL2, CH17-472G23.4, CHRNA1, CHRNG, CKM, CLCN4, CLTCL1, CMYA5, COBL, COQ8A, CORO6,
COX6A2, CSRP3, CYB5R1, DCAF6, DES, DHRS7C, DUSP13B, DUSP29, ENO3, FAIM2, FBP2, FBXO40, FHL1, FHL3, FITM1, FXYD1, FYCO1, GABRA1, GYS1, HHATL, HJV, HSPB2, HSPB2-C11orf52, HSPB3, HSPB8,
INPP5A, ITGB1BP2, JPH1, JPH2, KCNJ12, KCNT1, KLHL31, KLHL38, KLHL40, KLHL41, LDB3, LMOD2, LRRC14B, LRRC20, LRRC39, MAP1A, MAP4, MB, MRAS, MYADML2, MYBPC1, MYBPC2, MYBPH, MYF6, MYH1,
MYH2, MYL1, MYL11, MYLK2, MYO18A, MYO18B, MYOG, MYOM1, MYOM2, MYOM3, MYOT, MYOZ1, MYOZ3, MYPN, NDRG2, NEB, NEXN, NRAP, NT5C1A, OBSCN, OPTN, PACSIN3, PADI2, PDE4DIP, PDLIM3,
PEBP4, PERM1, PFKM, PGAM2, PGM1, PINK1, PLPP7, PPDPFL, PPFIA4, PPP1R3A, PPP1R3C, PRKACA, PRKAG3, PROB1, PYGM, RBFOX1, RBM24, RP11-766F14.2, RPL3L, RPL7P3, RTN2, RYR1, SCN1B, SCN4A, SEMA6C,
SGCA, SGCG, SH3BGR, SHISA4, SLN, SMCO1, SMPX, SMTNL1, SMTNL2, SMYD1, SNTA1, SPEG, SPTB, SRL, SRPK3, STAC3, STYXL2, SVIL, SYNM, SYNPO, SYNPO2L, SYPL2, TBX15, TCAP, TCEA3,
TEF, THRA, TMEM38A, TMEM52, TMOD4, TNNC1, TNNC2, TNNI1, TNNI2, TNNT1, TNNT3, TOM1L2, TPM2, TRDN, TRIM54, TTN, TUBA8, TXLNB, UCP3, UNC45B, USP13, VGLL2, XIRP2, YIPF7, ZBTB47
